dilated cardiomyopathy 1GG
Mus musculus, Alliance of Genome Resources disease annotations

A dilated cardiomyopathy that has material basis in mutation in the SDHA gene on chromosome 5p15.33.

Identifier: DOID:0110435
Synonyms: CMD1GG
Parent terms: is a monogenic disease; is a dilated cardiomyopathy
Evidence codes: IEA electronic annotation

Associated genes (1):
- Sdha (succinate dehydrogenase complex, subunit A, flavoprotein (Fp)): implicated via orthology, IEA based on SDHA (Hsa)
